Compound: PD233545
Species: Homo sapiens
Database: Probes & Drugs

Targets (5):
- HPGD (15-hydroxyprostaglandin dehydrogenase): biochemical pActivity 4.65
- KMT2A (lysine methyltransferase 2A): biochemical pActivity 4.95
- MEN1 (menin 1): biochemical pActivity 4.95
- PTPN11 (protein tyrosine phosphatase non-receptor type 11): biochemical pActivity 6.0
- UBE2N (ubiquitin conjugating enzyme E2 N): biochemical pActivity 5.24
